TRIM22 (tripartite motif containing 22) (part 2 of 3)
Homo sapiens, TFLink, small- and large-scale evidence

Targets, continued:
VAV2 BCKDHB MARCKSL1 BLOC1S6 ZFHX2 PGD HNRNPUL2-BSCL2 SEPSECS LINC02898 TMTC1 RPH3AL PLAGL2 TIFA CXCL12 RABGAP1L CTBP1 DYNLL1 IL20 TPK1 FOSL2 PRRC2C DCAF1 CHTOP PIGL E2F7
NCBP2AS2 MOCS3 ATF7-NPFF RNF208 KIF20B TBCD CYP46A1 TRAF1 TMEM242 TMEM126A MAP3K7CL IFNAR1 ITGB1BP1 GSTP1 BATF KATNA1 GRIN2C DEPP1 GRK6 DNAJC15 NUDT21 PLOD1 MVK KIF18B PACSIN3
CLK2 CEP57L1 CLIP1 PHGDH ADSL DUSP13B ZNF678 CEACAM1 TSLIG3C TINCR TES RAB2B MPP2 WWOX AFTPH SACM1L NR1H3 TMEM182 PBX3 SPEF2 RASGRF1 ARL3 ZNF134 LMTK2 NOLC1
MRPL46 CACNA1G MMAB TOP3B DIXDC1 TRAPPC2 PSCA DCTN1 GPN2 PPP1R3D TOMM5 KIF5B ZNF706 MAFB SPIDR SH2D6 MKI67 TINF2 CCSER2 SKIC2 ATP6V0E1 VCF2 FHAD1 IWS1 FGF11
ZNF423 STT3B HEXB OGA OTOP2 INO80B MAGIX ARHGAP5 SH2D7 ADGRG1 KLF3 TAF6 RBM4B CRYBG1 GTF3A CDHR1 OGFRL1 CYLD MRPS7 SPTSSA SMIM1 TNIP2 CBX5 PRKAG1 HINT3
RIGI G3BP1 ATP5F1B EPB41 ORMDL1 LTN1 TMEM9 ZC3H12C ITPR1 FBXL19 MNX1 TRAJ54 MIOS NUP50 GNS SEMA6A ITGA2B ERLEC1 ZSWIM8 PPP1R21 SH2B1 DNAAF5 EIF4A2 GABARAPL2 EOGT
JPH3 RTCB EPSTI1 ALDH3B1 PTPN13 SH3GLB2 MTHFSD COLGALT1 PIGZ TRGV9 UBE3A LRRN3 ACOT7 DAP3 GLS2 PUM3 C1orf174 CPEB4 C11orf71 GBA1 UBE3B TEX19 ERAL1 ARHGEF11 HAUS6
TRAIP SLC7A11 RPLP1 PGAP1 TRIM61 DNAI4 PCDHB4 ABCC4 TMEM222 GAK TUBG1 CCDC7 LIG3 IGLV1-47 HIGD2A NEUROG2 RAB10 DDX42 RNF8 THEM6 ZBTB10 CLDN22 SPEG HAX1 NOL9
ZBTB6 SUCNR1 DNAJB9 ITLN2 FUZ E2F5 SRD5A3 GBA2 LCK SYF2 DNAJC3 KATNAL1 ZNF462 ANKLE2 CCDC138 BICD1 VPS9D1 HNRNPA3 LYRM9 S100A2 TK2 KCP NTMT1 ZNF629 ATP6V1G1
CIAO3 PDCD1 EFCAB10 CORO6 PLPP3 SURF2 FLNB UBALD2 KDM1A CHST13 TWNK TRAF6 ARMH1 RWDD2B SSBP4 TBC1D2 PRR14L EIF2S3 MAPKBP1 ANTXR1 PPP6R1 AGTPBP1 SLC16A13 TSGA10 CKS2
HEXIM1 HENMT1 CTBS CCDC3 IRGQ DDX24 FKBP1A EDC4 BRINP2 FGD6 ZBTB37 PPP2R1A NCF4 RND3 FAM53C ESRP1 PDIA3 CLPTM1L CPAP SENP1 TSR3 FOS CCDC78 C1orf232 NHERF1
HNRNPF SAP18 RIMOC1 CRELD2 DUSP23 FCRL2 ZBTB24 CPLANE2 POLDIP3 MPZL3 DMGDH MRPL24 SMG9 HMGN2 RNF138 CEP162 LMBR1L UBE2M BIRC2 KHSRP RCOR2 NOCT TROAP MAN2B2 FAU
KANK1 COPB1 RUNX1 THSD4 RAB1B SUSD1 NR1D1 TMEM97 SLC35B1 CATIP TMEM67 STAT5A BORCS6 PLK2 RPL27 AP5S1 CDKL4 ARRDC2 CENPU SLC10A2 SMIM12 FAHD1 INTS14 GPR108 SLC25A22
U2AF2 C17orf100 RFT1 ZNF383 MRPS25 POLB CWF19L2 ATAD3B COMMD1 USP3 CTC1 CYB5R4 SLC66A1 CCPG1 DNM2 NKD2 PIEZO2 PKHD1 USP25 NUSAP1 TMUB2 PIN1 TCTA RAB11FIP1 FKBP14
NCAPG ZNF566 LARS2 ZNF541 MEMO1 NEMP2 MTHFS AAMDC MYO6 ZNF850 PSTPIP1 CCT8 PLGRKT ZBTB7A LRRD1 NRSN2 SRCIN1 KIF15 TM2D3 PRCP ATP13A4 CFDP1 MTR CNN2 CA13
TNRC6B EPHB6 EIF2B1 HSPE1 PCDHGB1 LOC440313 CPNE4 RNASEH2A PSG2 HNRNPU TFE3 RPS6KA5 CCNYL1 STX1A TNPO3 CAMSAP1 NAMPT CTIF MED12 NCBP2 H2AZ2 ALDOA ZC3H11D TMED8 LMLN
PCDHA8 DTWD1 DGKD RPL13 LRRC59 LRRIQ3 DDX3X RUFY3 TMEM143 TIGD2 SLC38A10 PFN1 TOR3A COG7 ABHD14B IL21R DCUN1D2 EWSR1 ZNF460 SEMA6B TYW2 ADISSP PABIR1 GAPDH SLC9A9
ITPKA MAP4K5 AGO1 C3orf86P PRR3 CNKSR1 EEIG2 PLCL1 HNRNPUL1 DNAJC17 ACKR3 CTTN FAAP100 GTPBP2 ATPSCKMT EIF3I C1orf122 MSL3 ASTL FEZ2 SEMA4G ZSWIM3 CDK5RAP2 POLR3F GRN
TMPPE LRIG2 NCEH1 GBGT1 MCM5 TYMP SCAF4 TBCK NME3 ATR MRFAP1L1 PIP4K2C CD80 HAGH SPRYD7 ALG10B MYO1E CATSPERE EP400P1 MRPL35 TOGARAM1 ABCD1 SLC37A2 CAMTA2 IL1RAP
NLRP3 CTH HLA-DRA OTUD3 FBXL8 EDAR SLC25A5 GCA ANXA2R CCDC6 NABP2 TOR2A HACL2 SMDT1 LRRC56 CINP ABT1 MRPL55 SMAP2 CORO2A BMPR1A BMF KBTBD7 KCTD18 RBBP4
NRN1L EPC1 PATZ1 RANBP9 THAP4 C1orf115 RIMS3 NADK TMEM260 MTNAP1 FAM204A PRIM1 SYK SH2D5 CCND3 KPNA6 GSK3A ZNHIT6 HNRNPR CEBPZOS LCN15 COG6 ALG11 TBX21 NTSR1
RUNDC1 PSMG2 ING2 FASTKD4 MDH1B FLYWCH1 NSD2 NIPSNAP2 DHODH PRKAB1 CELA2B CDKL3 RTEL1-TNFRSF6B SURF6 SP7 DNA2 KDELR2 NME6 LRRC3C LRIF1 SMIM10L1 RRP36 GTPBP10 PUS1 ME2
C17orf58 ZNF425 MTMR12 CD55 ERAP2 ECT2 TEAD2 CPVL NHLRC3 CCZ1B ZFYVE28 FBXL3 TMEM63A GON7 TAF7 UBE2H KIF3B ZCRB1 GPR17 RUFY2 HARBI1 EXD2 EIF3K PPP1R15A GDPGP1
HSDL2 GUCD1 ZNF57 URM1 HTR1E NR1D2 FBXL18 ZNF414 TKFC STX3 HMMR MYO1A NABP1 THAP3 PHF3 ST3GAL6 GPHN DSTYK PRSS12 ZNF672 ZNF785 MYO1B LIN7C HNRNPL SVBP
CYP4V2 SLC22A7 TMEM87B GPS2 MED14 TAMM41 HINT2 NEU1 DPM3 GALNT16 RPA2 DPCD ZNF821 SH3RF3 SLC2A1 PCDHGA2 SYNJ2 FCF1 PEX10 LRRC45 RXYLT1 ENTPD4 UMPS PRKCH TSEN15
DAP ICAM3 MTX1 ZMYND15 ASB7 NID1 GAS7 TBCEL ING3 SULF2 AOPEP ID1 RAB7A ERC2 CARMIL1 AGK FADS2 GGPS1 ZBTB49 CEP290 STAP2 CCDC9B PHF20 ATP7A ULK3
TP53I3 TTC19 NIPA1 AKR1D1 WRNIP1 GLA LONRF1 ARPC2 TP53 ATP8B2 SLC16A6 CHERP DUSP4 SCGB1C1 CPT1C PABPC1 MASTL PRICKLE4 LRFN4 STK4 MMS19 GABRA4 SHFL DLGAP1 WDR38
CPSF1 ZNRF3 FIBP TRIP13 WDR75 ARMC10 ANKRD36 TRAF4 CIAO2A B4GALNT1 STAT2 EFR3B CCT7 SLC38A7 ATP1B3 TIA1 MYL12B WASHC2A LTAP1 MS4A15 NIPBL NFAT5 THBS1 ISCU TRAPPC2B
POGLUT1 MAML3 GADD45B SFT2D1 SUGT1 TRAPPC6B CIB2 EFCAB14 GGACT YPEL1 NDUFAF3 FPGS DDX49 CDC14A TWF2 CRIPT TP53I13 C2orf81 CYBC1 SNF8 ERH SSU72 PARP3 BLVRA EXD3
NOA1 NAA80 TMEM185B H2BC21 PMF1 SNX25 ZZEF1 SUPT3H CA2 DNAJB11 MYT1 CPNE7 BCAS4 EGR3 C6orf52 MYO5B WRAP53 AP4M1 MRPS34 GFUS PPIH CUL9 CDC50A SLIRP TPGS2
MRTO4 MIEF2 SLC18B1 DNMBP KALRN FADS1 ITGA5 STX4 SAMD3 RSPO2 SIK3 PIGY CLCF1 UNC13D UBE2Q1 TBC1D20 NUP37 MAP1A CIT GPCPD1 NRGN MDM4 ARAP1 CORO7-PAM16 BAIAP2L1
NAA25 MIA3 E2F3 MAT2A KDM3B TYRO3 FLCN CALCOCO2 IQANK1 SYNE2 NCLN TST CALHM5 RPS17 IDH3A AFF1 OGDH ACOT8 AIF1 PLAC9 SIAH2 MICOS10-NBL1 SH3RF1 HM13 TULP2
TOM1L2 NPPC DAD1 CDON PRKDC LSM6 BANF1 AHRR ZNF148 PHLDB1 BTN2A1 EEF2 C8orf82 NELFA DVL2 MYO7A IL12A CEP83 PDS5B TXNDC9 PIGW BMP8A JDP2 RPS19 C1orf53
LPAR1 MS4A1 STX16 PLRG1 YTHDC1 BCAR3 SKP2 NPTN CILK1 AOC2 SEMA3D RPL37 RHBDD3 C4orf46 MRPL17 WASL MIB1 SELENOS PLEKHA6 EFCAB7 SPATA2L RNF103 ANKS3 FICD SLAMF7
LDAH PLEKHJ1 NUP205 FAM156A EPDR1 TBCE SPPL2A C1QTNF6 RNMT C11orf24 RDH11 MRPL40 CLPTM1 ZBTB20 ZRANB2 MAP3K10 ZC3HAV1L SNRPB TPRA1 BRPF1 TBCB GEM GDF11 DOCK4 ZNF548
HEATR3 JAK1 GHRHR RHOC FOXO6 CCNDBP1 GDF9 ZNF169 MGME1 SAR1A CHIC1 UBLCP1 IMP4 HSPG2 WDHD1 TMEM237 NOSIP GNAT1 DNAJB5 RNH1 BAX FAN1 KIF1C ATG14 CA5B
RPS6KA1 PIPOX ZHX3 CSRP2 IGLV3-21 GVQW3 STEAP1B GOLGA4 NOP16 DNAJC16 CDCA7L SRRD FJX1 DNAAF1 RNF43 MARCHF6 DRC8 C17orf78 RAB11B USP45 RPL18A LRPPRC LRP3 DPF3 RPL39L
PEX5 CDKN1B SEMA6C PRDX6 PKD1L2 POC1A OSTM1 PIGB CLMN LIN54 DYNLRB2 RRBP1 CREB3 STRADA TRBJ2-1 PIERCE2 SF3A2 SFTPB TSSK3 EIF4ENIF1 MEF2D ITGB7 ZNF776 SLC36A1 MMUT
PRDX5 TMEM208 TDG ERMN ERAP1 PPFIA3 USP8 MRPL32 PREP SCN5A UBAC1 AUNIP RNF115 HEMK1 TP53INP1 RYBP IKZF2 GAPVD1 PARP14 SGO1 RBM4 ZBTB14 ARMC9 SLC25A15 MB21D2
BTN2A2 H1-4 NFKBIZ TSNARE1 LRP10 DEF6 MALT1 ARL6IP6 NOC4L ABITRAM ANAPC13 CD320 GGCT CREB5 RIPK2 SLAMF1 SNX1 SLC14A2 WARS1 ZFP36L1 SHOC1 RHBDF2 ZC2HC1A KATNBL1 SCGB2A1
TYROBP RBBP9 TRAV13-1 PFDN6 CYFIP1 ELP6 ARFRP1 COIL MFHAS1 SNAPC5 TRMO CRAT NEDD1 SH2D4B PLEKHG2 INTS6L ENAH TRBJ2-4 RND2 BRAP TRBV20-1 MRPL36 CEP89 MEF2A PACC1
RAB13 CREB3L4 RANBP2 SMARCC1 TTC31 FARSA MBTPS2 TAF1A REXO4 ZNF180 COX6C SPACA6 RAD21 USP6NL COX15 ABCC5 RWDD2A GCFC2 PPP4R2 ZC3H3 SIDT1 DCDC2 CYB5R5 CD101 ZDHHC7
DNAJC28 ANKRD13D TOB2 GLT8D2 RPL7A KCTD8 GMIP MBD6 PLS1 SERPINH1 FRAT2 MEIOB TMEM91 RNF4 ALG8 MARCHF7 RTL10 FBXW11 TANK DPH7 ACSL6 RUVBL1 CRYL1 CRIP3 SUB1
RMND5A SYDE2 UBAC2 SERINC5 ANGPTL6 DOP1A NSMF ZNF19 NDST3 SLC44A1 LRRC42 ZNF562 OXA1L TOMM40 UBE2D4 RTTN EIF1B MMRN1 PCCA PCDHGA10 DEFB121 ARHGEF16 HMGCR CCL27 YWHAB
FEM1A FKBP8 TNNT1 ENTPD6 ASS1 PPP3CC ST20 OCEL1 UTS2B SH3TC1 PRMT1 PIGV TXNDC5 VPS51 SLC12A2 TRGV5 SGF29 WNT1 ZNF292 MCF2L2 WDR90 NCOA2 TRIM52 U2SURP SLC35F5
ZFYVE19 ATF7IP MBNL3 RSKR BSND ERI2 TRIM46 NAA38 DDX55 HILPDA CNPY3 CACNA2D4 NTAQ1 CTNNA3 ORAI3 USP27X RBM14 TNRC6C CCDC18 RB1 APLF CIPC RMND5B C15orf61 FLRT3
AGPAT5 MRPL20 DTWD2 DDOST SARS2 HOXA1 ZFAND5 CAAP1 TMEM8B OTUD6B RBM19 GARIN5A VRTN GORASP2 TAF12 PTK2B EXD1 MAPK1 NCOA5 S1PR4 PEG10 SLC25A11 BIN3 ARL6 DUS3L
EML3 SCAMP1 CEP170 POP4 RTN3 BCAS2 PRCC BLOC1S5-TXNDC5 FTCD PSTK DAND5 EPB41L2 GTPBP8 PPIL6 RIDA WNT5B HAAO NWD1 ZNF619 GINS4 SHQ1 TOE1 TESPA1 NDUFA7 ZNF749
NUCKS1 BTF3L4 FAM76B MDH1 ITSN1 FBF1 TRIM15 NCOA7 HMGB1 ARHGAP30 CD274 SHF KCNH1 COX18 PPIE PUSL1 AIFM2 BRF2 ARPC3 BIRC5 UBA5 POLR1E CDH11 TRBC2 SETD3
TPD52L2 STOML1 ABCA3 RPS29 PPP1R3G SLC24A1 SMIM13 ENTPD2 USP30 SYCE2 CXCR1 IGLV6-57 ZNF408 GEN1 RCHY1 ZNF823 ADORA2A TRIM45 ACOX3 SH3RF2 ASDURF KLHL11 EEF2K INTS13 ITPKB
ATXN7L2 DNAJB12 NUDT6 ADD1 ARID5B NAE1 SHLD3 DROSHA SPCS3 SLC1A5 AREL1 LTV1 CHD2 IGHMBP2 SMIM29 ZBTB12 ZNF607 LITAF MARCHF4 TMEM134 SIRT5 GSTA4 ACTA2 NAP1L1 NAA15
H3C1 C1orf210 RBM12 BCL2A1 RPL36AL ZNF575 CRELD1 CCT6B C12orf76 TMSB4X ZNF506 LRRC47 DNAH7 WDR48 MRPL51 KCTD11 RPUSD1 SPSB3 PATL2 RPL8 STUM HERC1 PTPN11 USP40 NEMF
ATXN2L GHDC NOL11 NUP54 N4BP2 EPPIN CHI3L2 ASPHD1 ADAMTS7 XPOT CDK5RAP3 FRMD6 UNC45A ITIH4 TRABD2B SAYSD1 C19orf25 NT5C AP1M1 CHD3 ARSB TRAK2 CNOT8 KCNK5 PER1
GPATCH4 FXN RBM45 DXO ATP6V1C1 SRSF3 ZNF615 TRAJ49 CITED4 MED23 TRIM44 CYP20A1 BLTP2 ZNF281 EXTL2 LRRC8D FBXO10 ZMAT5 ALK GLMP ALKBH5 REXO1 WDR3 EYA3 ESAM
PKNOX1 ZNF544 ARL14EPL EHD1 WFDC3 LYAR PGAM5 KCTD1 ITGAX UBE2G1 RNFT2 MTA1 DLL3 DNPH1 MRPS18B BHLHE40 CFAP276 EXOC3L1 HEY1 PAIP1 GOLT1A PPP1R3E CILP EZR SEC11A
IPO13 CXCL16 GRWD1 RCE1 LMBR1 TRIM25 NAPA HSD11B1L PRPF40B TAPT1 GOSR2 ETFB APLP2 SGPL1 UQCRQ METTL26 PSMD1 ZBED4 SPIN3 ABCB6 FAM218A GRIN2A MPEG1 HYI TMEM167B
DHRS7 HAT1 PRPF38B SOWAHD PDE5A MAPK1IP1L NOP53 STYK1 RAB34 RMI1 SRGAP1 POMT1 COA6 ZNF277 MICU1 ANKRD18A SUMF2 NBN PIGBOS1 DNAJC27 PIK3R3 TSC22D4 PAF1 TBX1 CENPBD1P
KPNB1 CHMP6 NAA30 NUMA1 ADRA2B TFAM KDELR1 ORAI1 FBXO15 CDC40 SNAP23 CCDC186 RAB33A NELFE ZNF697 CRKL KMT2E GPBP1L1 AHI1 CENATAC ARHGEF3 PDE7A CAMP GRIFIN IQGAP2
CAT LSM8 ZSWIM6 ARPC5 PIH1D1 GCG ODR4 DYNLT2B ROCK2 CFAP184 MAT2B SETMAR HDAC3 BUB1 RPL14 METTL23 MYO9A THOC1 PRXL2B POLR2A PRIM2 ANAPC2 LRRC14 NAA20 RPL38
MARS1 WDR11 NOL12 VCPKMT NR2F6 SCAF8 ATN1 ACAD9 CCDC71L RNF146 NDUFC2-KCTD14 GPATCH11 GPX1 DHCR24 ZKSCAN5 SLC25A38 HAUS4 EIF3G FAM161A TOMM40L TRAJ46 PDXK CTSA AMIGO3 RFXANK
GH2 FBXL22 DCPH1 DGKZ PDGFB AKIRIN2 INPP5E ODAD3 B4GALT4 TMEM232 TCTN1 ITGB5 CTSZ MED17 SRGAP3 PLPP1 ACP2 XPNPEP1 LSP1 COQ10A DYNLRB1 SLC25A42 RASL11B POLI RABL3
SUMO1 OSGIN2 HAUS7 GALK1 PLXNC1 NEK6 INTS7 ANO8 PTTG1IP VPS4A CEP70 OTUB1 MAF1 RNF10 TBC1D15 POGK IRF4 AP1S2 NMNAT1 TMEM150A RAD52 SCTR FBH1 CDKN2C CUX1
RAB6A IL2RG TMED5 ZNF443 CISD2 CD22 CCDC127 SIL1 LINC03040 AZI2 IGLJ5 RNASEL THRAP3 ELK1 ITGAV FLI1 RAB18 MAPK9 ESYT1 DISP3 SUPV3L1 COA5 ZFPM2 THBS3 ABHD17B
ZBTB11 SNX8 CD28 VKORC1 RAB4B SYAP1 PIK3CA TTLL4 PLPP6 LPXN RRM2 PCSK4 IQUB FYB2 TSSK6 KCNK13 POLR2B NDUFB10 DNAJB4 STRN MPZL1 ARPC4-TTLL3 EIPR1 RERG UBOX5
WDR19 NHSL1 ARFGEF1 PGCKA1 SFRP4 TMEM266 HAUS8 NFKBID GTF2F2 CLNS1A COA1 ALG2 SH2B2 DENND4A PRKCQ SEC24C SYNCRIP TSC22D1 KTI12 ITPK1 BAG3 TAGLN2 CORO7 FBXO42 GUK1
IRAK1BP1 SLX9 ANKHD1-EIF4EBP3 IQCB1 FZD3 SMIM20 ZFP36L2 KREMEN2 UXS1 CNTD1 NKAPD1 ZKSCAN8 MRM1 AJUBA ELOVL7 FADD NSA2 ZMYND8 MRRF RGS1 PCDHGC3 TEX38 RAB5A RPS13 TRDC
IFNGR1 RAB11FIP4 TNFRSF21 FASTKD5 MRM2 TP53INP2 NEURL2 PROCA1 FHIP2B EFHD1 ARHGAP42 NUDCD2 MED25 LYPLAL1 EXOSC5 PDF PLEKHA4 RIT1 CHCHD10 INSYN2B TMEM187 MORF4L2 TMEM14B RSL24D1 TAF9
JAK3 MYO19 CXCR4 MS4A14 METTL2A COMMD3-BMI1 SNX33 PFKL ADHFE1 SELL RRP15 SNX16 PICALM ASNSD1 CDK14 ATP6V1F YIPF3 LRRC36 HSBP1L1 ADPRS FANCM CAPN14 NXPH3 MTMR2 MARVELD1
ZNF202 NSUN3 DDHD1 RABEP1 GMNN PPEF1 TMEM18 TOR1A LAMA4 ACTN2 SPINT2 TRAPPC13 NR2C1 MRPS26 MUS81 GPR137 SPRY2 LCP1 CTTNBP2NL SCFD2 PSME4 WBP1L GTF2H3 P3H4 GID4
SV2B ZNF354B FAM89B BTG3 ARTN PTCD2 FLOT1 PBX4 BCAM CPEB2 MAEA NEK4 DYNC1LI1 METTL14 HTD2 SPSB2 GBE1 ZNRF1 CSKMT SRSF5 PI4KB DDR2 NAPG SEMA3B GALNT12
ZRANB3 XPR1 ZFYVE1 GLMN HOXC13 MARVELD2 ANKLE1 SARAF CT45A1 CPNE2 DAB2 RNF44 LUC7L TXNIP TTC27 MEIG1 PROKR1 DEF8 IL17RA APC2 FAM120B CDC37L1 SLC5A10 BTG2 ANKRD6
DNAJB14 RFX8 RBPJL CNIH1 QSOX1 GDPD2 ZNF497 RPP25L GLIS2 AP3M2 ADO SLC25A45 ARID1A LLGL2 ACAP1 MAP2 ACSF3 DHPS TMEM35B FNBP4 TRRAP DPF2 CDKN2D MEST IL16
CEP295 HCLS1 SLC39A6 SLC35G6 PHKB KAT5 HLA-DMA CTPS2 RPS6KB2 DYRK4 OXNAD1 TPMT MTG2 TMEM68 NFE2L1 SPHK1 TSTD2 KDM5B BET1L SGPP2 ZNF260 RTN4RL2 RPS8 POLA1 SBDS
FBRS LZTR1 CCR7 RBPJ PHLDB3 XRN1 TRMT10C ENDOD1 CDK8 TRIM66 CASTOR1 MOV10 HEATR5B FBXO46 PIK3R1 BAMBI NSMCE2 TMEM238 ALG5 TRBJ2-7 GNB1L NUDT18 DSE UAP1 MED31
RRM1 STAT6 P3H1 BTG1 KRABD3 MID1IP1 TIPIN RPL24 COXFA4L2 SNX4 FOXO4 ZNF627 TMEM179B CEP85 RPS12 DOT1L ZNF585A WDR91 TP53I11 APEX1 PANO1 ZBTB44 PLEKHH1 PFDN4 TRAV41
SMAD5 GPNMB ETFA BMP7 TZMP1 CDIP1 RRP12 TRIB3 TPD52L1 ACHE PRMT6 GOPC EML2 FRS3 VSIR ZNF768 ATG4C HES4 PKM MELK DUSP19 DHX29 TLCD3A KNL1 UQCR11
OS9 IP6K1 ZFP90 STK32C CYB5A MFSD11 NUBP1 SLC25A36 IGLV1-51 EXOC5 MYO1F PARL FRMD3 TNFRSF10B DMKN FAM193A PNISR NRTN FAABTP ORC3 SCAPER FBXW7 XKR6 AIMP1 ZNHIT2
BROX BIRC6 PRR12 ARMC7 ETV6 DFFB TLK2 UQCC6 CRLS1 NECTIN1 POU2F1 ATRIP PCDHB7 UMAD1 KPNA5 PSMD13 MRPS5 EMC4 LMO1 USP33 NYNRIN GGH AIRIM RPL3L ZNF397
ATP6V1E1 PPP1R11 ZNF524 MMP16 HSPB6 PEAR1 IL7R SELENOM LTBP4 PCDHA13 IL6ST CCNB3 EIF3D CHFR SNX17 SMARCC2 TYW1 ADCK1 SETD6 DUSP14 ZSCAN2 CAMK2D VAMP4 TUBGCP4 TNIK
KCNA6 POLR2L CASP2 TSNAX-DISC1 TMEM250 GPR19 TNFAIP2 SMURF1 CENPK RNGTT MAPDA DAXX IGSF8 AIFM1 WDR41 KCNC3 IGLV3-19 DUSP1 ZCCHC9 GCN1 NOL10 SPI1 POM121L2 EXOSC9 CD40
ASCC2 PLAC8 REEP3 SKA1 WDR6 MAP3K5 RPAP2 S100A9 TICAM1 KIAA0753 NDUFB3 ADM CCDC9 ATP6V1H S1PR2 NIF3L1 ECI2 XRCC4 CCDC42 DOCK2 ADAM9 CSDE1 MAP2K2 CLN6 ADAM19
NDUFB7 CNEP1R1 KMT5C B9D1 IGHV1-3 REXO5 RPL4 PIK3R4 NUDT4 TAF5L TRIM32 DDX10 LOC102723971 CARS2 FAM167A OGFOD1 DDX50 SASS6 UBA2 MCAM GK5 RBM11 NDFIP2 PARK7 SOX7
MTAP TASL GALNS SOCS5 SLC6A20 MTHFD2 USP32 PRPF19 TTC14 HTRA2 BAZ1B BORCS5 VPS33A ARHGEF40 NDUFA10 PPP2CA ATP6V0A2 CD1D SP3 ANKRD53 CDH23 RBBP8NL USP24 DPY19L4 TAB1
TSPAN10 MYOM3 EPN1 CCDC107 LOC112694756 TEX30 CIMAP3 MYD88 APOM LDLRAP1 RPS10-NUDT3 PINK1 HSD17B6 PFKFB2 EOLA2 RIOX1 SLC9A1 ATG5 DENND2B TRIM21 GOLM2 LIAS HDHD2 PRDM16 COPS2
PLAGL1 DENND4C TTC32 DRD1 ZNF282 RNF170 LRRC40 IFIT5 DUSP28 ARL14EP ALKBH4 TBL3 ABHD17A LRP2 ATPAF2 NRXN1 MEGF8 DDIT3 ATP6V1A STXBP5 USO1 TIMELESS ZNF772 NECTIN2 IL13
YES1 GIT2 PKIG NACC1 NRARP LZTS3 KCTD21 ADAM8 FGGY LAPTM5 SPOPL IL10RA C2CD5 GLIPR2 NDUFAF6 SNRNP48 ACBD5 PLEKHF2 ZC3H13 KCNAB3 MLXIPL ZBTB18 CTSB ADAR AAAS
OXSM COQ9 TMEM82 LRRCC1 BAG2 ATXN1 CEP72 TBC1D13 PSEN1 TRIO C6orf89 ST6GALNAC6 MTOR GNB4 MANEA CELSR3 HYKK KIAA1191 ARPC1B IZUMO4 APOBR INPPL1 PIKFYVE NUDT4B C20orf203
ZNF354A DDX41 ATP6V0D2 REPIN1 NINJ1 OVCA2 DKK1 ARMC12 CD48 TOMM20 SIDT2 MADD RAD51AP2 ANK3 DCAF13 POLG CANT1 EFEMP2 B9D2 DHTKD1 POU6F2 PTBP3 MRPL43 MIX23 RNF167
GNA13 TMCC1 YEATS2 BLTP3A ABCC12 VTA1 CPE TBC1D31 SLC2A13 ASCC3 RIN1 ALS2 GFI1B HSPBAP1 GRPEL1 ACCS MRPS16 UBAP1 USP37 WDFY1 ACOX1 BRSK1 ALG3 KLC2 OTUD4
GNAI2 TRPC4 POP7 MAP2K5 SF3B5 PCGF1 WIPF2 AKR1B1 FOSB MORN3 CSNK1G3 TGM2 CLPX KIRREL3 TUBA1B USP47 ATG16L2 ADAP2 PTPRG RELT TBC1D9B DERL2 HOMER1 ABTB2 FLT3LG
THAP11 SLC17A5 TNFSF9 CPED1 TRERF1 ELMO1 CYBA ALDH7A1 PCGF3 AKT2 GYPC ADGRG7 FKBP3 MEIOC FLOT2 AP1AR EMX1 HIP1R VPS37B NDC1 FOXM1 TMEM128 PRCD TRPV3 RAD51
EHMT2 ZNF195 ZYX EHD3 VEZT PPP2R3C PCDHB3 FEM1C ACTR2 ZNF638 SCRN3 ANKRD37 CCNK RTP3 PLK1 POLR3K PRADC1 ZDHHC21 KREMEN1 MYCL SNX14 SH3GLB1 FKRP CNTRL SNX6
FAM114A2 CENPB MEGF10 YTHDF2 SLC4A11 GHITM MTFR1 CRYM HECTD3 MIF COPE TMEM161A USP2 OPA1 TPX2 THOP1 ZNF385C IL40 UPF1 CFAP410 FGFBP2 CCDC163 HIRIP3 CDPF1 PLEKHM3
SCGB2A2 CYSRT1 SNRPF ABHD15 CCDC194 RANBP1 ESCO1 UTP25 NEK7 SHARPIN CSE1L SEC14L5 TBC1D22A RCBTB2 ZNF394 RETSAT NDUFC1 CMC1 GALNT1 TAP1 GPALPP1 FER ATG12 PCYT1A SSH1
SERPINB8 ATXN7L3B MFF DPP9 RNPEPL1 ENOSF1 MAP2K3 UBL7 ZRSR2 ERBB3 NUDT3 ABHD14A-ACY1 ZNF441 MYL5 ASB8 ING4 TXNRD2 USP4 YWHAH PAK2 ZNF512B CDK3 TENT4A EIF2S2 SLC25A28
LRRK1 NDST2 RBPMS FCGRT ENPP3 DNAJC2 RCL1 IGSF22 YDJC PAPSS1 RUFY4 CD99 CLUL1 COX7A2L NADK2 IL17RD TDP2 EFCAB6 E2F4 TCF12 R3HCC1L PGP GNAQ CTBP2 PSMC3IP
ERMAP OCRL H1-3 STMP1 FITM2 TMEM129 SPG21 JADE2 ATG10 AP4B1 NUP153 RPS2 C3orf18 CPT1B EZH2 PACSIN2 LLGL1 STK17A TCEA2 TLR9 SCD CCDC106 CFAP74 FBXL9P MCRIP2
SRSF7 PXDNL TTLL9 PPP5D1P CARS1 IGLV9-49 CMTM3 MZT2B LZTS2 LRP2BP PCDH1 ZKSCAN4 HJV UBR3 SASH3 C2CD2L INTS10 CAMK2G H2AC21 PSKH2 RPL17-C18orf32 IRAK4 SIRT2 TMEM14C ZNF843
EPC2 AMD1 C1QL4 LSM4 JAGN1 CCT4 RC3H2 TMEM198 DNM1 IVNS1ABP LMAN2L ZCCHC4 ZNF101 AKIP1 INSIG2 PARP8 ZNF283 DDI2 SKIL ADSS2 NUF2 SECISBP2 P4HTM SLC6A4 XTBD1
C1orf56 SLC16A11 GPAA1 ARMH3 FTH1 LTBP3 TMEM243 EHD2 TMCC2 MIF4GD XKRX CNBD2 PCDHGA11 EDN2 FMO5 CTNNBL1 POLR2D C1R WWTR1 FCER2 CCDC74A RANBP10 TRBJ2-6 HMGA2 OAS2
TPST1 PPM1K NDUFB1 GLCE RNF214 SLC39A4 SETD1B WEE1 ACP3 DIP2A ANKRD17 RHOF ZSCAN25 S100PBP RAB20 GPRC5B STX16-NPEPL1 DIPK1A STXBP3 WDFY2 PENK ZNF181 POLDIP2 VPS37C ARPC5L
CAMTA1 MAX SF3A1 ORC6 NKTR ATOH8 PARVG SLC25A10 MAPRE3 ZNF366 CNIH2 FBXO22 VARS2 SIK2 TLNRD1 CD70 COX19 CXorf58 WSB1 ACLY LTBP1 ZNF674 TRAPPC2L ZBTB7B HACD3
CLPP SMARCD2 OAS3 EIF3F STAT3 FN1 CIZ1 SGPP1 ZDHHC22 PLEKHM1 NMT2 ARL6IP5 TMEM37 TRAPPC4 CFAP298 CISD1 ADIRF ZBTB34 LRBA TRABD2A FIP1L1 GSS GLO1 TMEM106B OTUD5
COX7B BAD GABPB1 NTNG1 CD164 STK16 TRAV26-1 BET1 MS4A6E KDM4D WDR53 POLR1A PDGFRA MANBAL CDKN2AIP PRELID3A KIF11 TNFAIP3 ALOXE3 C2orf92 TMEM268 IGFLR1 CHLSN ZBED6 MBD1
MARCHF2 PGS1 NDUFA8 DNAI7 FBXW2 ADGRV1 ZNF32 PPIF ANTKMT SETBP1 PIGT SEC61B ZMIZ1 REEP6 BSCL2 UQCC4 EMP3 C3orf36 WWP1 DYNC2LI1 RELA ADCK5 CDC14B PHF12 RAD23A
CEP131 SMARCE1 GOT2 ALAD GALNT18 HJURP CTDSP1 RNF123 KIAA0825 ZNF839 FAM209A TBC1D22B POMGNT2 BTC TNS1 TRIM59 WDR24 YTHDC2 LSM2 TSEN54 MRPS17 ADCY9 NUDT17 LRRC75B UGCG
FERRY3 PIP4P1 URGCP HSF2BP AGA ALG13 CEMIP GMFB CRIPAK SOCS7 SART3 MUC1 ZNF250 GNG10 CLTC WDR5 FTL RGPD8 PSRC1 CUEDC1 TBC1D10A ITGA3 SMCHD1 UBR7 CRHR1
AKAP10 GORAB HMBS BICRA CLU IL17RB UCKL1 NOX4 SORBS1 CCDC83 NFKBIL1 USP42 TRIP12 SLC25A33 GGA1 ZNF593 SNAI1 CDR2 DNAJA1 IPO9 SYN3 STIM1 ST3GAL5 FUT7 RPS14
PLCG2 STAM GPR63 ADA SLC25A25 COX6A1 UHRF2 ZNF572 EEF1AKMT4-ECE2 ACAA1 SOD1 FBXO6 ATRAID BABAM2 MARF1 NCKAP5L SMYD4 PWWP3A NOXO1 TBC1D19 SWSAP1 SLC52A3 ACY1 BAP18 BTBD19
ATP13A1 HOXB5 JMJD7 EIF3H MSRA FREM2 ASCL1 NAPEPLD TAPBP ACSS2 HASPIN NAGA SRPK2 AQP6 PIM2 ZNF316 ZC2HC1C TIPARP NAA40 ODAD4 ALDH6A1 ALDH16A1 SCN1A PTP4A1 ZW10
GAN SLC60A1 PRKN PHLDA2 COPS3 TCHP FANCA CLIC4 NSFL1C CRTAM MYL6 SBNO1 DDN RARA TRAJ47 ZNF12 ERLIN2 REG4 ZNF426 CAPNS1 PPHLN1 XYLT2 CCNL2 POLR1F SPTB
BIN2 NPR2 TMEM132A THAP8 HS3ST1 TMA16 NFYC TNF SH3GL3 RNASEK MRPL27 OPN5 SYCP2 ACSF2 ESPL1 EAF1 ST7 TBP RABAC1 MAP3K2 NBPF14 MRPS18C TMC8 LEO1 NOL4
ALDH3A1 TMBIM6 SMARCD3 SLC71A1 ZNF337 KIFAP3 SCG2 NEURL4 ZNF837 JUP CBLN2 H2AZ1 ZNF83 ZFP14 PPP1CB APAF1 FAM24B RHNO1 CFAP53 TMEM9B CCDC88B ATP11B GULP1 NDUFB11 SPATA32
SMNDC1 DNAAF2 PALM3 ALG12 IQGAP1 CNTN3 EFNA5 SUPT5H CITED2 TSTD1 RBM15B TLCD2 MYSM1 ZC3H6 ZNF750 PRKACA BACE2 NASP PHLDA3 PSME3IP1 PPP1R1C TREX1 SF3B6 ST6GALNAC4 PAXIP1
ANP32A SLC3A2 WDFY4 ELF2 BNIP3L B3GALNT2 COL13A1 INPP5B MYO18A GMEB2 UBE2K MYOF SLC67A2 GPR146 NR4A3 MICOS10 CDK5RAP1 PNPLA8 ZNF264 TIMM22 WDSUB1 SLC22A16 RAB5IF FRA10AC1 GNG3
CARNMT1 NDUFAF1 KAT2B MAP1S CAB39 ASIC1 C22orf46P CCDC174 ERCC3 SQLE SRPK1 ARNT EFHD2 PCBP2 UBE2O GTF2E2 DMAP1 OTUD1 LEPROTL1 FASTKD2 AFMID CEP104 ABLIM2 GMPR2 HNRNPH2
NCBP3 PREX1 GPD1 ZDHHC16 ZMYM1 SELENOF NSUN4 XKR9 UQCRC1 NCAPH JAG1 KLRG1 TMEM200A TMEM138 ADSS1 TGOLN2 BAIAP3 SLC25A1 SPRY1 SS18L2 ABHD12 IFIH1 DCAKD BICD2 TUBB2A
ZC3H7A ILRUN DTX4 SCAF1 FZD5 RNASE4 SERTAD2 LSM5 FHOD1 PAFAH1B1 CEBPE UTP4 PALM RNF215 FCHSD2 LAGE3 BRMS1 FSD1L BCAP29 MIR1915HG GPR132 ARK2N NSL1 CAVIN3 IDH2
ZC3H10 ZNF45 UXT HNRNPD TUBA8 ITGB4 ZBTB45 PRKAR2A FBXO41 CDCA4 CKB GIMAP8 HPX NOL4L DLX3 DYRK2 ZNF224 ZNF589 MC3R UIMC1 SRP68 KDM5A PRKCI CCDC126 BTBD7
